Organism: Homo sapiens
Source: ChEA3 tissue library, muscle
Content: genes co-expressed with the factor in samples of this tissue

Co-expressed genes (300):
ZNF543, LONP2, KANSL1L, ZNF573, KLHL24, PIAS2, LNPEP, CEP350, ZNF44, BLTP1, N4BP2L2, ZNF780B, HERC1, GPATCH2L, ZC3H6, VPS13A, RALGAPA1, AKAP9, PCM1, VPS13C, ARK2N, WDR7, CDKAL1, DMD, ZNF17,
ACOX1, ANKAR, UBE3A, BRWD1, USP15, PPP6R3, ZNF91, BIRC6, PTPN4, MRPS30, ZFX, GAPVD1, HECTD1, ROCK2, UBR2, MED13, BRD10, ASH1L, ZNF680, SNX13, TTBK2, ZNF407, BAZ2B, TTC21B, TCP11L2,
ZNF548, FNIP1, VPS13D, SLC60A2, SCAF8, HIPK3, ZNF721, TOGARAM1, ZNF776, ZNF283, APC, MYO9A, USP24, CLASP2, AC096949.1, ZBTB37, ZNF141, SP4, TTN, TDRD3, LCOR, ZNF782, EPC1, HYCC2, ZBTB20,
RICTOR, SUGT1, ATAD2B, UBN2, BCLAF3, USP47, IKZF2, ICE2, CCDC66, ANO5, PRKAA2, PLEKHM3, SPPL2A, USF3, ELK4, NHLRC2, MTPAP, PEX1, PZP, ZNF790, B3GALNT2, UBR1, RP11-1023L17.1, ZNF595, PCMTD1,
ADAM20, PEX13, DYRK1A, ATF7IP, PKD2L2, INO80D, MTR, LTN1, TNRC6B, ZNF772, SPG11, ZNF253, ZNF615, NOL9, ZNF264, CENPC, KMT2C, ATP8A1, VCPIP1, SLCO5A1, RP11-176H8.1, LRIG2, MLH3, FBXW7, ZNF33A,
ATG2B, RC3H1, JAK2, ELF2, DENND1B, DIAPH2, CACUL1, PDE4DIP, ZNF594, RBM15, RP11-213G2.3, GIGYF2, MDM4, USP34, SYNJ2BP, VPS8, C6orf163, ZNF546, ZNF417, MDN1, MGA, ZNF440, DOP1A, ARIH1, CLASP1,
CEP85L, CRYBG3, CEP192, SMG1P5, ANKRD12, TUT4, ZNF844, SLC25A16, ZNF233, EPS15, AKAP6, DMXL1, FRY, HOOK3, BMS1P1, TAS2R30, PLCL2, TMEM14EP, ZNF234, FAM185A, PHC3, DPH6, TULP4, ZNF460, ANKRD26,
GOLGA4, TNKS2, ZNF652, RMND5A, CH17-472G23.4, OPA1, RP11-252A24.2, CAMSAP2, ZBTB44, OXNAD1, ERCC6L2, ZNF510, KRIT1, RIF1, HELZ, ZNF250, ZNF644, HDAC9, ARL17B, ABCC9, ZNF552, NCOR1, METTL25, NEK10, UBR3,
KRABD2, NBEAL1, ATP8A2P2, MCPH1, RP11-177N22.2, ZNF383, ZNF638, ZNF280D, ZNF236, USP31, FBXL4, MBNL1, MGAT4A, ZNF564, PTPRQ, PARGP1, CHD9, CMYA5, TRIP11, AC006994.1, SMAD4, F8, SRMP2, PPP1R3A, ZNF814,
NEK4, STX17, CCDC7, RCL1, ZNF791, SSH2, PCNX1, FGD4, GTF2IRD2B, ERBIN, LIFR, RP11-9J18.1, VWA8, ZNF248, RP11-18B3.2, NEB, KPNA6, SHPRH, HMBOX1, SNX27, PRELID1P3, KALRN, NRDE2, ARFGEF1, ZNF774,
NAA25, DPY19L1P1, GCFC2, UNC13B, RP11-33B1.1, RP11-454F8.2, PCDHGA8, ABCA5, PHB1P12, UBR5, GPR155, ESCO1, RTTN, RAB21, CTNNA3, SANBR, AC024560.3, FANCM, ZNF805, MORC3, RANBP2, MIA2, SLMAP, MAP2K6, RSBN1L,
SOX6, SAR1B, AGBL1, XPO4, MAPKAPK5, GAN, ZRANB3, MED13L, REV1, OTUD7B, ZNF549, GPBP1L1, ZYG11B, PCCA, TAF8, NFIA, GUSBP2, RASGRP3, ICA1L, AFG2A, SPATA31G1, ORC2, HIVEP2, GTF2IRD2, DDI2

Transcription factor: ZNF808 (zinc finger protein 808)
